Relations of Homo sapiens ATP5PB in curated interaction databases, through Pathway Commons

ATP5PB interacts with AASS (BioGRID) [PMID 31536960]; ABCA2 (BioGRID) [PMID 33961781]; ACAD9 (IntAct/BioGRID) [PMID 23260140, 32877691]; ACO2 (BioGRID) [PMID 26344197]; ACOT7 (BioGRID) [PMID 35008187]; ADCK2 (IntAct/BioGRID) [PMID 32707033]; AFG3L2 (BioGRID) [PMID 26344197]; AGR2 (BioGRID) [PMID 30575818]; AIFM1 (IntAct/BioGRID) [PMID 29568061]; AP3S1 (BioGRID) [PMID 33961781]; ARFGAP2 (BioGRID) [PMID 33961781]; ARMC8 (BioGRID) [PMID 29911972]; ASB3 (BioGRID) [PMID 24337577]; ATP1B1 (BioGRID) [PMID 26344197]; ATP1B2 (BioGRID) [PMID 26344197]; ATP1B3 (BioGRID) [PMID 26344197]; ATP5F1A (IntAct/BioGRID) [PMID 19688755, 23260140, 26186194, 26344197, 27499296, 28514442 and 2 more]; ATP5F1B (IntAct/BioGRID) [PMID 19688755, 23260140, 26186194, 26344197, 28514442, 33961781]; ATP5F1C (IntAct/BioGRID) [PMID 19688755, 22939629, 23260140, 26186194, 26344197, 28514442 and 1 more]; ATP5F1D (IntAct/BioGRID) [PMID 19688755, 22939629, 23260140, 26344197, 28514442, 33961781]; ATP5IF1 (IntAct/BioGRID) [PMID 28514442, 33961781]; ATP5ME (IntAct/BioGRID) [PMID 19688755, 26344197, 33961781]; ATP5MF (IntAct) [PMID 19688755]; ATP5MG (IntAct/BioGRID) [PMID 19688755, 23260140, 26344197, 31536960, 33961781]; ATP5PD (IntAct/BioGRID) [PMID 19688755, 23260140, 26186194, 26344197, 28514442, 30021884 and 2 more].
ATP5PB interacts with ATP5PF (IntAct/BioGRID) [PMID 19688755, 28514442, 33961781]; ATP5PO (IntAct/BioGRID) [PMID 23260140, 26344197, 28514442, 31536960, 33961781]; ATP6V0A2 (IntAct/BioGRID) [PMID 28514442, 33961781]; ATP6V0C (BioGRID) [PMID 33961781]; ATP6V0D1 (BioGRID) [PMID 26344197]; ATP6V1H (BioGRID) [PMID 22939629]; ATXN1 (IntAct) [PMID 32814053]; ATXN3 (BioGRID) [PMID 30455355]; AUH (BioGRID) [PMID 32877691]; AURKAIP1 (IntAct/BioGRID) [PMID 29568061]; B4GALT3 (IntAct/BioGRID) [PMID 26186194, 28514442, 33961781]; BAZ2A (IntAct/BioGRID) [PMID 24981860]; BCL6 (BioGRID) [PMID 35008187]; BIRC3 (BioGRID) [PMID 30948266]; BLK (IntAct/BioGRID) [PMID 25852190, 32707033]; BMI1 (IntAct) [PMID 34316702]; BRD3 (BioGRID) [PMID 30554943]; BTF3L4 (BioGRID) [PMID 33961781]; C15orf48 (BioGRID) [PMID 27499296]; C1QBP (BioGRID) [PMID 32877691]; C3AR1 (IntAct/BioGRID) [PMID 28514442, 33961781]; C8orf82 (BioGRID) [PMID 32877691]; CANX (IntAct/BioGRID) [PMID 29568061, 31536960]; CAV2 (IntAct/BioGRID) [PMID 31980649]; CCDC43 (BioGRID) [PMID 33961781].
ATP5PB interacts with CCDC8 (BioGRID) [PMID 24711643]; CCDC90B (BioGRID) [PMID 32877691]; CCR6 (BioGRID) [PMID 33961781]; CD27 (BioGRID) [PMID 33961781]; CDK2 (BioGRID) [PMID 21319273]; CERS2 (IntAct/BioGRID) [PMID 26186194, 28514442, 33961781]; CERS6 (BioGRID) [PMID 26186194, 33961781]; CFTR (IntAct) [PMID 26618866, 36012204]; CHCHD10 (BioGRID) [PMID 27499296]; CHCHD2 (BioGRID) [PMID 27499296]; CHD3 (BioGRID) [PMID 28977666]; CHMP1A (BioGRID) [PMID 33961781]; CISD3 (BioGRID) [PMID 27499296]; CLIC1 (IntAct/BioGRID) [PMID 21988832]; CLPP (BioGRID) [PMID 32628020]; CMAS (BioGRID) [PMID 33961781]; CMSS1 (BioGRID) [PMID 33961781]; COA3 (BioGRID) [PMID 31536960]; COQ8A (IntAct/BioGRID) [PMID 32707033]; COQ8B (BioGRID) [PMID 27499296]; COQ9 (BioGRID) [PMID 27499296]; COX15 (BioGRID) [PMID 32877691]; COX5A (BioGRID) [PMID 31536960]; COX7C (BioGRID) [PMID 31536960]; CRYZ (BioGRID) [PMID 32877691].
ATP5PB interacts with CS (BioGRID) [PMID 32877691, 34079125]; CUL7 (BioGRID) [PMID 24711643]; CYB5R3 (BioGRID) [PMID 26344197]; DDRGK1 (BioGRID) [PMID 32807901]; DDX28 (BioGRID) [PMID 32877691]; DELE1 (IntAct) [PMID 32814053]; DKK3 (IntAct/BioGRID) [PMID 28514442, 33961781]; DLST (BioGRID) [PMID 31536960]; DMAC2L (IntAct) [PMID 19688755]; DNAJC28 (IntAct/BioGRID) [PMID 26186194, 28514442, 33961781]; DNM1L (IntAct) [PMID 30914652]; DSN1 (IntAct) [PMID 32814053]; DSTYK (IntAct/BioGRID) [PMID 17353931]; DVL2 (BioGRID) [PMID 34299191]; ECSIT (IntAct) [PMID 23260140]; EFTUD2 (BioGRID) [PMID 28515276]; EGFR (BioGRID) [PMID 24797263]; EGLN3 (BioGRID) [PMID 26972000]; EI24 (BioGRID) [PMID 33961781]; EMC2 (IntAct/BioGRID) [PMID 26496610]; ENG (IntAct/BioGRID) [PMID 31540324]; EPB41L1 (BioGRID) [PMID 33961781]; ESR2 (BioGRID) [PMID 29509190]; EXD2 (BioGRID) [PMID 32877691]; F2RL1 (BioGRID) [PMID 33961781].
ATP5PB interacts with FAM117B (IntAct) [PMID 32814053]; FAM136A (BioGRID) [PMID 27499296]; FAM241B (BioGRID) [PMID 33961781]; FAM50A (BioGRID) [PMID 33961781]; FASTKD5 (BioGRID) [PMID 32877691]; FBXW7 (BioGRID) [PMID 33658012]; FHIP1A (IntAct) [PMID 34882091]; FKBP9 (BioGRID) [PMID 31536960]; FMC1 (BioGRID) [PMID 27499296]; FOXQ1 (IntAct/BioGRID) [PMID 35140242]; FOXRED1 (IntAct) [PMID 23260140]; FPR2 (BioGRID) [PMID 33961781]; FYN (BioGRID) [PMID 33961781]; G3BP1 (IntAct) [PMID 34901782]; G3BP2 (IntAct) [PMID 34901782]; GATA4 (BioGRID) [PMID 35182466]; GATD3 (BioGRID) [PMID 32877691]; GCGR (BioGRID) [PMID 33961781]; GFM1 (BioGRID) [PMID 32877691]; GFM2 (BioGRID) [PMID 32877691]; GPR21 (IntAct/BioGRID) [PMID 28514442, 33961781]; GPR35 (BioGRID) [PMID 33961781]; GRIA2 (IntAct/BioGRID) [PMID 26496610]; GRSF1 (BioGRID) [PMID 32877691]; HADHA (BioGRID) [PMID 31536960].
ATP5PB interacts with HEXIM1 (BioGRID) [PMID 29845934, 33961781]; HINT2 (BioGRID) [PMID 32877691]; HNF4A (BIND) [PMID 14988562]; HNRNPA1 (BioGRID) [PMID 26344197]; HSP90AA1 (BioGRID) [PMID 31536960]; HSP90AB1 (BioGRID) [PMID 31536960]; HSPA14 (BioGRID) [PMID 33961781]; HSPA5 (BioGRID) [PMID 36042349]; HSPD1 (IntAct/BioGRID) [PMID 26186194, 28514442, 29568061, 33961781]; HTR1B (BioGRID) [PMID 33961781]; HTR2C (IntAct/BioGRID) [PMID 28514442, 33961781]; HTT (IntAct) [PMID 32814053]; IFITM3 (IntAct/BioGRID) [PMID 30833792]; IKBKE (IntAct) [PMID 17353931]; IMMP1L (IntAct/BioGRID) [PMID 31617661]; IMMP2L (IntAct/BioGRID) [PMID 31617661]; JUN (IntAct) [PMID 25609649]; KDM1A (BioGRID) [PMID 26186194]; KDSR (BioGRID) [PMID 33961781]; KLF16 (IntAct/BioGRID) [PMID 35140242]; LATS1 (BioGRID) [PMID 35941108]; LDB3 (BioGRID) [PMID 26344197]; LMAN1 (BioGRID) [PMID 26344197]; LMBR1L (BioGRID) [PMID 31073040]; LONP1 (BioGRID) [PMID 32877691].
ATP5PB interacts with LPAR1 (IntAct/BioGRID) [PMID 28514442]; LRPPRC (BioGRID) [PMID 31536960, 32877691]; MANF (BioGRID) [PMID 33961781]; MAPT (IntAct) [PMID 35063084]; MCM2 (BioGRID) [PMID 25963833]; MCU (BioGRID) [PMID 32877691]; MCUB (BioGRID) [PMID 32877691]; MCUR1 (BioGRID) [PMID 32877691]; MDH2 (BioGRID) [PMID 32877691]; MECOM (BioGRID) [PMID 30462309]; MED20 (IntAct/BioGRID) [PMID 25281560]; MED4 (IntAct/BioGRID) [PMID 25281560]; METTL15 (BioGRID) [PMID 32877691, 33961781]; METTL17 (BioGRID) [PMID 32877691]; METTL27 (IntAct) [PMID 32814053]; MGST1 (BioGRID) [PMID 31536960]; MGST3 (IntAct) [PMID 29568061]; MRM1 (BioGRID) [PMID 29568061]; MRPL11 (BioGRID) [PMID 32877691]; MRPL40 (BioGRID) [PMID 26344197]; MRPL42 (BioGRID) [PMID 22939629]; MRPL58 (IntAct/BioGRID) [PMID 20186120, 32877691]; MRPS12 (BioGRID) [PMID 32877691]; MRPS26 (BioGRID) [PMID 32877691]; MRRF (BioGRID) [PMID 32877691].
ATP5PB interacts with MT-ATP6 (IntAct) [PMID 23260140]; MT-ATP8 (IntAct/BioGRID) [PMID 26186194, 28514442, 33961781]; MT-CO2 (BioGRID) [PMID 26344197]; MTCH1 (BioGRID) [PMID 26344197]; MTCH2 (BioGRID) [PMID 26344197, 31536960, 32877691]; MTERF3 (BioGRID) [PMID 32877691]; MTG1 (BioGRID) [PMID 32877691]; MTG2 (BioGRID) [PMID 32877691]; MTIF2 (BioGRID) [PMID 32877691, 33961781]; MTIF3 (BioGRID) [PMID 32877691]; MTNAP1 (BioGRID) [PMID 32877691]; MTRES1 (BioGRID) [PMID 32877691]; MTRF1 (BioGRID) [PMID 32877691]; MTRF1L (BioGRID) [PMID 32877691]; NCAPD3 (IntAct) [PMID 29028794]; NDUFA4 (BioGRID) [PMID 27499296]; NDUFA9 (BioGRID) [PMID 26344197]; NDUFAF8 (BioGRID) [PMID 27499296]; NDUFB5 (BioGRID) [PMID 22939629, 26344197]; NDUFB7 (BioGRID) [PMID 26344197]; NDUFB9 (BioGRID) [PMID 22939629, 26344197]; NDUFS1 (BioGRID) [PMID 26344197]; NDUFS2 (BioGRID) [PMID 26344197]; NDUFS3 (BioGRID) [PMID 27499296]; NDUFS4 (BioGRID) [PMID 26344197].
ATP5PB interacts with NDUFS7 (BioGRID) [PMID 22939629]; NDUFV1 (BioGRID) [PMID 26344197]; NIPSNAP1 (BioGRID) [PMID 31536960]; NIPSNAP2 (BioGRID) [PMID 31536960]; NTSR1 (BioGRID) [PMID 33961781]; OCIAD1 (BioGRID) [PMID 31536960]; OPRL1 (BioGRID) [PMID 33961781]; OPRM1 (BioGRID) [PMID 33961781]; OTC (BioGRID) [PMID 32877691]; OTUB1 (IntAct) [PMID 26752685]; P2RY1 (BioGRID) [PMID 33961781]; P2RY12 (IntAct/BioGRID) [PMID 26186194, 28514442, 33961781]; P2RY6 (IntAct/BioGRID) [PMID 30833792]; PADI3 (IntAct) [PMID 32814053]; PARL (IntAct/BioGRID) [PMID 31617661]; PARP1 (BioGRID) [PMID 35013556]; PDHA1 (BioGRID) [PMID 34079125]; PDK1 (IntAct/BioGRID) [PMID 29568061]; PDPR (IntAct/BioGRID) [PMID 26186194, 28514442]; PILRB (BioGRID) [PMID 33961781]; PKN2 (BioGRID) [PMID 33961781]; PLCB3 (BioGRID) [PMID 33961781]; PLEKHA4 (BioGRID) [PMID 31091453]; PMPCA (BioGRID) [PMID 32877691]; PMPCB (BioGRID) [PMID 32877691].
ATP5PB interacts with POMK (IntAct/BioGRID) [PMID 32707033]; PRC1 (BioGRID) [PMID 31586073]; PRDM16 (BioGRID) [PMID 30462309]; PRKN (BioGRID) [PMID 35256949, 35509820]; PSD2 (BioGRID) [PMID 33961781]; PTPMT1 (BioGRID) [PMID 27499296]; PTPN5 (IntAct/BioGRID) [PMID 28330616, 28675297]; PUS7 (BioGRID) [PMID 33961781]; PYM1 (BioGRID) [PMID 33961781]; RCOR3 (IntAct/BioGRID) [PMID 26186194, 28514442, 33961781]; RELL1 (BioGRID) [PMID 33961781]; RETREG2 (IntAct/BioGRID) [PMID 26496610]; RETREG3 (IntAct/BioGRID) [PMID 26186194, 28514442, 33961781]; RHOG (BioGRID) [PMID 31871319]; RNF2 (BioGRID) [PMID 24457600]; RPS2 (BioGRID) [PMID 22939629]; RPS6KA5 (IntAct/BioGRID) [PMID 32707033]; RPUSD3 (BioGRID) [PMID 32877691]; RPUSD4 (BioGRID) [PMID 32877691]; RYBP (IntAct) [PMID 34316702]; SCAMP2 (BioGRID) [PMID 33961781]; SCO1 (IntAct/BioGRID) [PMID 29568061]; SDHA (BioGRID) [PMID 22939629, 26344197]; SEC63 (BioGRID) [PMID 33957083]; SFXN1 (BioGRID) [PMID 31536960].
ATP5PB interacts with SGCZ (IntAct/BioGRID) [PMID 26186194, 28514442, 33961781]; SGK3 (IntAct/BioGRID) [PMID 32707033]; SGPL1 (BioGRID) [PMID 26344197]; SH2D4A (BioGRID) [PMID 33961781]; SH3PXD2B (BioGRID) [PMID 33961781]; SHMT2 (BioGRID) [PMID 31536960]; SLC15A3 (IntAct/BioGRID) [PMID 30833792]; SLC16A11 (IntAct) [PMID 28666119]; SLC19A2 (IntAct/BioGRID) [PMID 26186194, 28514442, 33961781]; SLC25A12 (BioGRID) [PMID 32877691]; SLC25A3 (BioGRID) [PMID 26344197]; SLC27A3 (BioGRID) [PMID 33961781]; SLC38A1 (IntAct) [PMID 25561175]; SLC6A5 (IntAct/BioGRID) [PMID 28514442, 33961781]; SLIRP (BioGRID) [PMID 32877691]; SLK (BioGRID) [PMID 33961781]; SMARCA2 (IntAct/BioGRID) [PMID 30021884]; SND1 (BioGRID) [PMID 31536960]; SP3 (BioGRID) [PMID 33961781]; SPP1 (BioGRID) [PMID 22779921]; SSBP1 (BioGRID) [PMID 32877691]; STARD3NL (BioGRID) [PMID 33961781]; STIP1 (BioGRID) [PMID 33239621]; STK24 (BioGRID) [PMID 33961781]; STK26 (BioGRID) [PMID 33961781].
ATP5PB interacts with STOM (BioGRID) [PMID 31536960]; STOML2 (BioGRID) [PMID 26344197]; SUGCT (BioGRID) [PMID 27499296]; SURF1 (BioGRID) [PMID 32877691]; TACO1 (BioGRID) [PMID 32877691]; TACR1 (IntAct/BioGRID) [PMID 28514442, 33961781]; TAS2R19 (BioGRID) [PMID 33961781]; TBRG4 (BioGRID) [PMID 32877691]; TCEA1 (BioGRID) [PMID 33961781]; TEFM (BioGRID) [PMID 32877691]; TFAM (BioGRID) [PMID 32877691]; TIMM29 (BioGRID) [PMID 32877691]; TMCO1 (BioGRID) [PMID 26344197]; TMEM169 (BioGRID) [PMID 33961781]; TMEM70 (BioGRID) [PMID 32877691]; TOMM20 (IntAct/BioGRID) [PMID 22939629, 29568061]; TOMM22 (BioGRID) [PMID 26344197]; TOMM34 (BioGRID) [PMID 33961781]; TPM1 (BioGRID) [PMID 26344197]; TPM2 (BioGRID) [PMID 26344197]; TPM3 (BioGRID) [PMID 26344197]; TPM4 (BioGRID) [PMID 26344197]; TRAF6 (IntAct) [PMID 17353931]; TRAP1 (BioGRID) [PMID 34079125]; TRIM14 (BioGRID) [PMID 29053956].
ATP5PB interacts with TRIM25 (BioGRID) [PMID 29117863]; TRIM67 (BioGRID) [PMID 36215168]; TRIP10 (BioGRID) [PMID 33961781]; TRMT61B (IntAct/BioGRID) [PMID 29568061]; TRUB2 (BioGRID) [PMID 32877691]; TSFM (BioGRID) [PMID 32877691]; TSG101 (IntAct) [PMID 19549727]; TSPAN31 (BioGRID) [PMID 33961781]; TSPO (BioGRID) [PMID 26344197]; TTC9C (BioGRID) [PMID 33961781]; TUBGCP4 (IntAct/BioGRID) [PMID 24981860]; TUFM (BioGRID) [PMID 32877691]; TXNDC16 (IntAct/BioGRID) [PMID 22119785]; UBE2O (BioGRID) [PMID 36273042]; UHRF1 (BioGRID) [PMID 33961781]; UNC93B1 (IntAct/BioGRID) [PMID 30833792, 33961781]; UQCRB (BioGRID) [PMID 22939629]; UQCRQ (BioGRID) [PMID 26344197]; UTP25 (BioGRID) [PMID 33961781]; VAPB (BioGRID) [PMID 31536960]; VDAC1 (IntAct/BioGRID) [PMID 23260140, 26344197, 31536960]; VDAC2 (IntAct/BioGRID) [PMID 23260140, 26344197, 31536960]; VDAC3 (IntAct/BioGRID) [PMID 23260140, 26344197]; VHL (IntAct) [PMID 17353931]; VIPR1 (IntAct/BioGRID) [PMID 28514442, 33961781].
ATP5PB interacts with VIPR2 (BioGRID) [PMID 33961781]; VIRMA (BioGRID) [PMID 29507755]; VRK1 (BioGRID) [PMID 33961781]; VWA8 (BioGRID) [PMID 32877691]; WWOX (IntAct/BioGRID) [PMID 24981860]; YIF1B (BioGRID) [PMID 33961781]; YME1L1 (BioGRID) [PMID 26344197]; ZFYVE27 (IntAct/BioGRID) [PMID 28514442, 33961781]; ZMAT2 (BioGRID) [PMID 33961781]; ZMYM3 (IntAct/BioGRID) [PMID 26186194, 28514442, 33961781]; ZNF598 (BioGRID) [PMID 28685749]; ZNF622 (BioGRID) [PMID 33961781]; ZRANB1 (BioGRID) [PMID 35944360].
ATP5PB is in a complex with ATP5F1A (IntAct/CORUM) [PMID 12110673, 14681455, 25938092, 26297831]; ATP5F1B (IntAct/CORUM) [PMID 12110673, 14681455, 25938092, 26297831]; ATP5F1C (IntAct/CORUM) [PMID 12110673, 14681455, 25938092, 26297831]; ATP5F1D (IntAct/CORUM) [PMID 12110673, 14681455, 25938092, 26297831]; ATP5F1E (IntAct/CORUM) [PMID 12110673, 14681455, 25938092, 26297831]; ATP5F1EP2 (IntAct) [PMID 14681455, 25938092, 26297831]; ATP5IF1 (CORUM) [PMID 12110673]; ATP5MC1 (IntAct/CORUM) [PMID 12110673, 14681455, 25938092, 26297831]; ATP5MC2 (IntAct) [PMID 14681455, 25938092, 26297831]; ATP5MC3 (IntAct) [PMID 14681455, 25938092, 26297831]; ATP5ME (IntAct/CORUM) [PMID 12110673, 14681455, 25938092, 26297831]; ATP5MF (IntAct/CORUM) [PMID 12110673, 14681455, 25938092, 26297831]; ATP5MG (IntAct/CORUM) [PMID 12110673, 14681455, 25938092, 26297831]; ATP5MGL (IntAct) [PMID 14681455, 25938092, 26297831]; ATP5MJ (IntAct) [PMID 14681455, 25938092, 26297831]; ATP5MK (IntAct) [PMID 14681455, 25938092, 26297831]; ATP5PD (IntAct/CORUM) [PMID 12110673, 14681455, 25938092, 26297831]; ATP5PF (IntAct/CORUM) [PMID 12110673, 14681455, 25938092, 26297831]; ATP5PO (IntAct/CORUM) [PMID 12110673, 14681455, 25938092, 26297831]; MT-ATP6 (IntAct/CORUM) [PMID 12110673, 14681455, 25938092, 26297831]; MT-ATP8 (IntAct/CORUM) [PMID 12110673, 14681455, 25938092, 26297831].